# carbamoyl phosphate biosynthetic process

Organism: Macaca mulatta
Source: Gene Ontology annotations
Aspect: biological process
Evidence codes: IEA electronic annotation

The chemical reactions and pathways resulting in the formation of carbamoyl phosphate, an intermediate in the urea cycle and other nitrogen compound metabolic pathways.

Genes annotated directly (1):
- CPS1 (carbamoyl-phosphate synthase 1): involved in, IEA

Identifier: GO:0070409
Synonyms: carbamoyl phosphate anabolism; carbamoyl phosphate biosynthesis; carbamoyl phosphate formation; carbamoyl phosphate synthesis; carbamyl phosphate biosynthetic process
Parent terms: is a carbamoyl phosphate metabolic process; is a organophosphate biosynthetic process
